Organism: Mus musculus
Source: Mouse Genome Informatics, Mammalian Phenotype annotations of single-gene genotypes

Genes whose perturbation gives this phenotype (9):
- Adamts20 (ADAM metallopeptidase with thrombospondin type 1 motif 20): Adamts20<bt-J>/Adamts20<bt-J> PMID:14138974
- Eda (ectodysplasin-A): Eda<Ta>/Eda<+> PMID:13103353
- Ednrb (endothelin receptor type B): Ednrb<tm1Ywa>/Ednrb<tm1Ywa> PMID:8001159
- gdn (golden): gdn/gdn PMID:3164745
- Lyst (lysosomal trafficking regulator): Lyst<bg-grey>/Lyst<bg-grey> PMID:16518687
- Mitf (melanogenesis associated transcription factor): Mitf<mi-tg>/Mitf<mi-tg> PMID:8513335
- Mlana (melan-A): Mlana<tm1.2Bee>/Mlana<tm1.2Bee> PMID:21943097
- Mpzl3 (myelin protein zero-like 3): Mpzl3<rc>/Mpzl3<rc> PMID:15482472
- Myo5a (myosin VA): Myo5a<tm1a(KOMP)Wtsi>/Myo5a<tm1a(KOMP)Wtsi> PMID:24721909

Further genes annotated to more specific terms (7):
Elovl3, Tyr, Krt17, Sox10, Bcl2, Lef1, Mc1r

Phenotype: abnormal hair follicle melanocyte morphology
any structural anomaly of the cells that produce pigment in the hair follicles
Identifier: MP:0004381
Synonyms: abnormal hair follicle melanocytes
Parent terms: is a abnormal coat/hair pigmentation; is a abnormal melanocyte morphology
Child terms with annotated genes: abnormal hair follicle melanin granule morphology (10); abnormal hair follicle pheomelanosome pheomelanin content (2)
